growth hormone receptor activity
Mus musculus, Gene Ontology annotations

Combining with a growth hormone and transmitting the signal from one side of the membrane to the other to initiate a change in cell activity.

Identifier: GO:0004903
Parent terms: is a cytokine receptor activity
Aspect: molecular function
Evidence codes: IBA biological aspect of ancestor; IDA direct assay; IEA electronic annotation; ISO sequence orthology

Genes annotated directly (1):
- Ghr (growth hormone receptor): enables, IDA (occurs in liver) PMID:6303755; IBA; ISO; IEA
